Organism: Homo sapiens
Source: Harmonizome dataset GAD Gene-Disease Associations
Set type: disease
Association: gene-disease associations curated from genetic association studies
Measurement: genetic association by data aggregation from genome-wide association and other genetic association studies

Genes (12):
CASP3, CASP7, CASP8, CCND1, CYP11A1, CYP17A1, CYP19A1, PGR, TIMP1, TIMP2, UGT1A1, UGT2B7

Set: endometrial neoplasms;
